Organism: Mus musculus
Source: DoRothEA, low-confidence levels D and E
Confidence scale: A (highest, curated) to E (lowest, predicted from motifs or co-expression)

Confidence E, positive mode of regulation (926):
1700088E04Rik, 1700113H08Rik, 2310057J18Rik, 4930562C15Rik, Aadacl2, Abca12, Abca13, Abcg1, Abhd16a, Abi2, Abitram, Ablim1, Acan, Acer1, Adam20, Adam25, Adam39, Adamts17, Adamts9, Adcy7, Adtrp, Agpat5, Ahcyl1, Akap9, Aldh3b2,
Aldh3b3, Alox12, Alox12b, Aloxe3, Ambp, Amer3, Amigo2, Ank2, Ank3, Ankib1, Ankle2, Ankrd28, Ankrd54, Ankrd55, Ano3, Ap1b1, Ap4b1, Apol10a, Apol10b, Apol11a, Apol11b, Apol9a, Apol9b, Apool, Aqp5,
Ar, Arfgap2, Arhgap6, Arhgef28, Arhgef7, Arl13a, Armcx1, Asb3, Atl3, Atp2c1, Atp6ap1l, Atp6v0d2, Babam1, Baz1a, Bbs9, BC049352, Bcar3, Bcat2, Bcl7c, Bclaf1, Blk, Bltp1, Bmal2, Bmp7, Bmpr1b,
Bnip2, Bpifc, Bptf, Braf, Brinp2, Brwd3, Btbd10, Btbd3, C1s1, C1s2, Calm4, Calm5, Camta1, Cap2, Carmil1, Casp14, Cbx4, Ccdc159, Ccdc171, Ccdc174, Ccdc3, Ccdc88a, Ccl12, Ccl6, Ccl8,
Ccl9, Ccr5, Cd300lg, Cd52, Cd9, Cdc50b, Cdc5l, Cdca2, Cdh23, Cdhr1, Cdk5rap2, Cdkl2, Celf3, Celsr2, Cenpi, Cep152, Cep170, Cep41, Cers3, Cfap61, Cga, Chd2, Chd7, Chdh, Chek2,
Chit1, Chkb, Chmp1b, Chrdl1, Chrna9, Cidec, Clasp2, Clcn4, Cldn1, Cldn17, Cldn2, Cldn3, Clec12a, Clint1, Clip4, Clpb, Cmklr2, Cnfn, Cnmd, Cntd1, Cntnap2, Cntnap3, Coa3, Cog6, Col11a2,
Col28a1, Col4a5, Cox8b, Cpa5, Cpeb1, Cplx2, Cpm, Cpne1, Crhbp, Crlf3, Csad, Csgalnact1, Csmd3, Cst6, Ctps1, Cul1, Cwc15, Cwh43, Cxcl13, Cxcr4, Cyp4f39, Cyp8b1, D130043K22Rik, D630039A03Rik, D7Ertd443e,
Daam1, Dapl1, Dcaf1, Dcaf4, Dcbld2, Dcc, Dctn2, Dctn4, Dctpp1, Ddhd2, Ddx11, Dedd, Degs2, Depdc5, Dffa, Dgcr6, Dhx30, Dhx32, Dhx57, Dhx9, Diablo, Dicer1, Dio2, Dld, Dlx5,
Dmbx1, Dmd, Dmkn, Dnaaf9, Dnajc21, Dnajc6, Dnmt3b, Dnmt3c, Dock4, Dph5, Dppa4, Dsc3, Dsg1a, Dsg1b, Dsg1c, Duoxa1, Dusp14, Dusp18, Dusp21, Dusp26, Dzank1, E2f5, Edil3, Edn2, Efna3,
Egf, Egflam, Egln1, Eif3a, Eif4e3, Eif4g3, Ell3, Elovl4, Emb, Eng, Enox1, Ensa, Eny2, Epha5, Ephb3, Ephx3, Eps15l1, Erg, Erg28, Esrrg, Esyt2, Etv6, Evpl, F3, Fam107b,
Fam169a, Fam186b, Fam20a, Fam240a, Fam25a, Fam43a, Fam50b, Fancd2, Fas, Fat3, Fat4, Fbxo4, Fbxo7, Fcrlb, Fez1, Fgf17, Fgfr3, Fhad1, Flg, Flg2, Fn1, Fndc7, Fosl2, Foxa1, Foxe1,
Foxn1, Foxp2, Foxr1, Fyb1, Gabrb3, Gabrg3, Galnt2, Galnt2l, Galnt6, Galntl5, Gap43, Garnl3, Gas7, Gata4, Gbp2, Gbp2b, Gemin2, Gjb3, Gjb6, Gkn2, Glb1l, Glb1l3, Glis3, Glyatl3, Gmip,
Gmnn, Gns, Gorasp2, Gpr152, Gpr171, Gpr174, Gpr179, Gpr22, Grhl2, Grhl3, Gsdma, Gsdmc, Gsdmc2, Gsdmc3, Gsdmc4, Gsdme, Gstcd, Gsto1, Gtf3a, Gucy2c, Gzmk, H2-DMa, H2-DMb1, H2-DMb2, Haus8,
Herc4, Hes5, Hesx1, Hinfp, Hmgn1, Hmox2, Hnf4a, Hnrnpk, Hook1, Hoxb8, Hp1bp3, Hr, Hs3st6, Hscb, Hspb6, Htr1f, Htr2b, Ido2, Ifrd1, Ift74, Igsf21, Igsf9, Ikzf4, Il10rb, Il18r1,
Il2, Il22ra1, Il36rn, Impg2, Insc, Ints3, Ipo11, Iqgap1, Irf4, Irf6, Itfg2, Itga8, Itgam, Ivns1abp, Jmjd1c, Jup, Kcnab1, Kcnj8, Kcnk1, Kctd10, Kctd4, Kdm1b, Khdc1a, Khdc1b, Khdc1c,
Kif7, Klhdc8b, Klk5, Klk7, Klk8, Kprp, Krt1, Krt10, Krt15, Krt16, Krt17, Krt2, Krt23, Krt24, Krt25, Krt27, Krt28, Krt34, Krt39, Krt5, Krt72, Krt73, Krt80, Krtap11-1, Krtap3-2,
Krtap3-3, Krtdap, L3mbtl2, Ldlrad3, Lekr1, Lgals7, Lhfpl4, Lima1, Limch1, Lmbrd1, Lmo7, Lnx1, Lpar6, Lpin2, Lpp, Lrp8, Lrrc46, Lrrcc1, Lrsam1, Lsm10, Lsm4, Ltbp4, Luc7l, Ly6g6c, Ly6g6d,
Lynx1, Lypd3, Lyrm7, Lztr1, Macf1, Maob, Map2, Map4k4, Map6d1, Mapk7, Marchf7, Mcf2, Mcts1, Mcub, Med13, Med14, Mef2c, Mfap5, Mfsd1, Mitf, Mkks, Mlycd, Mmp14, Mmp21, Mobp,
Mocs1, Mon1b, Mos, Mpdz, Mpp2, Mpped2, Mrtfa, Ms4a1, Ms4a14, Ms4a4a, Ms4a5, Mtmr10, Mtss2, Mx1, Mx2, Mybbp1a, Myh7b, Myom2, Myoz1, N4bp2, Naaladl2, Nanp, Nat1, Nat2, Nat3,
Nav2, Nccrp1, Ncoa1, Ncor1, Ncor2, Ndufs2, Ndufv3, Neb, Nectin4, Nedd4l, Nek1, Net1, Nf1, Nf2, Nfkb1, Ngb, Nin, Nipa1, Nipal4, Nkx3-1, Nmu, Nol11, Nop14, Npy1r, Nr2c1,
Nrbf2, Nrg3, Nrgn, Nrm, Nrxn1, Ntn4, Nubpl, Nucb2, Nucks1, Nudcd1, Nudt2, Numb, Nup214, Nusap1, Nxt2, Oca2, Ogdhl, Olfm2, Olfml3, Onecut1, Or4c102, Or4c123, Or4k1, Or4k15, Or4k15b,
Or4k15c, Or4n4, Or4n4b, Or51s1, Or52n5, Or5h17, Or5h18, Or5h19, Or5h22, Or5h23, Or5h25, Or5h26, Or5k1, Or5k1b, Or5m10, Or5m10b, Or5m3, Or5m3b, Or6c2, Or6k4, Or7d10, Or7d11, Or7d9, Or8g17, Or8g18,
Or8g19, Or8g20, Or8g21, Or8g22, Or8g23, Or8g26, Or8g27, Or8g28, Or8g30, Or8g32, Or8g34, Otop2, Otulinl, Ovol1, Oxgr1, P2ry13, Pak3, Pak4, Pak6, Panx3, Papolg, Papss2, Parvb, Patj, Paxbp1,
Pbrm1, Pcdh15, Pcdh8, Pcdhga12, Pcdhgb7, Pcdhgc4, Pde4d, Pde7a, Pdgfra, Pdk3, Pdlim2, Pdpk1, Pdpr, Pfkp, Pgap3, Pgf, Pggt1b, Pgr, Phf14, Phf19, Phldb2, Phldb3, Phtf2, Pi4k2a, Piwil2,
Pkd1l1, Pkp1, Pla2g2f, Pla2g4e, Plagl1, Plb1, Plcb4, Plce1, Plekha5, Plekha6, Plekhg3, Plekhs1, Pln, Plxnb1, Pmepa1, Pnpla5, Pof1b, Poglut1, Polr2b, Polr3k, Pomgnt1, Popdc3, Pot1a, Pot1b, Pou2f1,
Pou2f3, Pou3f1, Pou6f2, Ppbp, Ppp1r14c, Ppp1r36, Ppp3cc, Ppp6r3, Prdm4, Prkar1b, Prkch, Prkn, Prmt1, Proser3, Prpf39, Prpf4b, Prpsap2, Prrt3, Prss1, Prss2, Prss3, Psmd14, Psors1c2, Ptk2, Ptp4a1,
Ptpn3, Ptpn5, Ptpra, Ptprn2, Ptprq, Ptprr, Pum2, Pxn, Qpct, Qtrt1, Rab38, Rab3b, Rab9b, Rabgap1l, Ralgapa1, Ralgapb, Ranbp9, Rapgef4, Rasal1, Rasgrf1, Rbfox1, Rbm17, Rbm39, Rbm4, Rdh12,
Ren1, Rergl, Retsat, Rev1, Rftn2, Rfx3, Rgl1, Rgs7bp, Rhbdl2, Rhoh, Rimklb, Rims2, Riok1, Ripk4, Rnf122, Rnf138, Rnf138rt1, Rnf20, Rnf216, Rnps1, Rpl9-ps1, Rprd1a, Rptn, Rras2, Rrm1,
Rsph3a, Rsph3b, Rsph9, Rtkn, Rtn1, Rufy1, Rufy3, Rusc2, S100pbp, Sack1c, Sack1g, Sae1, Samd13, Samsn1, Saxo1, Sbno1, Sbsn, Scaper, Scara5, Scart1, Scel, Scg2, Sclt1, Scp2d1, Scrn1,
Sdr9c7, Sec16b, Sec31b, Sema4f, Semg1, Senp2, Senp6, Septin10, Serpina12, Serpinb5, Serpinb7, Serpind1, Sertad1, Sez6l2, Sfi1, Sfmbt1, Sfn, Sh3bp4, Sh3bp5, Sidt1, Siral2, Slc10a6, Slc13a3, Slc20a2, Slc22a14,
Slc24a2, Slc25a27, Slc26a4, Slc26a6, Slc31a2, Slc35a3, Slc3a1, Slc44a1, Slc6a11, Slc9a8, Slurp1, Slx4ip, Smarce1, Smco3, Snai1, Snx13, Snx2, Socs6, Sort1, Sox30, Spaca5, Spag9, Spata6l, Spef2, Spice1,
Spin2d, Spin2e, Spin2f, Spin2g, Spint1, Spmap2l, Spmip4, Spn, Spock3, Spryd4, Sptssb, Ssty1, Ssty2, St18, Stac2, Stambpl1, Stim2, Stk17b, Stk3, Stk32c, Stk33, Sult2b1, Supt3, Supv3l1, Svs3a,
Svs3b, Sycp2l, Syde1, Syne2, Syt10, Syt12, Taok1, Taok2, Tap2, Tas2r119, Tas2r137, Tbc1d31, Tbc1d32, Tbcd, Tbk1, Tdrd9, Tdrkh, Tead1, Tek, Tenm4, Tesk2, Tfap2a, Tgfbr1, Tgif1, Tgm1,
Tgm3, Thap4, Thoc5, Tiam2, Timm13, Tle6, Tlk1, Tlx3, Tmem101, Tmem106a, Tmem129, Tmem151b, Tmem19, Tmem191, Tmem205, Tmem273, Tmem39b, Tmem44, Tmem59, Tmem74b, Tmem79, Tmem9, Tmigd1, Tmprss13, Tnfaip8l1,
Tnfrsf9, Tnip1, Tnrc18, Tomm40, Tpt1, Trdn, Treml1, Trim26, Trim29, Trim36, Trim39, Trim50, Triml2, Trip12, Trp63, Try10, Try4, Try5, Tspan13, Ttc39c, Ttc8, Ttpal, Tusc3, Tut7, U2af2,
Ubb, Ubr2, Uchl1, Unc5a, Unc5cl, Unc93a, Unc93a2, Uncx, Uqcrb, Urgcp, Usp18, Usp2, Usp48, Vars2, Vldlr, Vps16, Vrk3, Vsig8, Wdpcp, Wdr35, Wdr45, Wfdc2, Wfdc5, Wfdc9, Whrn,
Wnt5b, Xbp1, Xkrx, Yars2, Yme1l1, Zc3h13, Zc3h4, Zc3h7a, Zcwpw1, Zdhhc5, Zfp322a, Zfp408, Zfp473, Zfp59, Zfp60, Zfp607a, Zfp607b, Zfp608, Zfp626, Zfp638, Zfp750, Zfp850, Zfy1, Zfy2, Zmat4,
Zmym5

Transcription factor: Dlx3 (distal-less homeobox 3)
